triglyceride acyl-chain remodeling
Rattus norvegicus, Gene Ontology annotations

Remodeling the acyl chains of triacylglycerol, through sequential deacylation and re-acylation reactions, to generate triacylglycerol containing different types of fatty acid acyl chains.

Identifier: GO:0036153
Synonyms: triacylglycerol acyl-chain remodeling; triglyceride acyl-chain remodelling
Parent terms: is a triglyceride metabolic process; is a acylglycerol acyl-chain remodeling
Aspect: biological process
Evidence codes: IEA electronic annotation; ISO sequence orthology

Genes annotated directly (1):
- Pnpla3 (patatin like domain 3, 1-acylglycerol-3-phosphate O-acyltransferase): involved in, IEA; ISO
